Organism: Escherichia coli K-12
Source: Gene Ontology annotations
Aspect: molecular function
Evidence codes: IBA biological aspect of ancestor; IDA direct assay; IEA electronic annotation

Genes annotated directly (1):
- murE: enables, IDA PMID:11124264; IDA PMID:2269304; IEA; IBA

GO term: UDP-N-acetylmuramoylalanyl-D-glutamate-2,6-diaminopimelate ligase activity
Catalysis of the reaction: meso-2,6-diaminopimelate + ATP + UDP-N-acetylmuramoyl-L-alanyl-D-glutamate = ADP + 2 H+ + phosphate + UDP-N-acetylmuramoyl-L-alanyl-D-gamma-glutamyl-meso-2,6-diaminoheptanedioate.
Identifier: GO:0008765
Parent terms: is a acid-amino acid ligase activity
